Glycogen storage disease type 1B
Homo sapiens, Enrichr library Rare Diseases AutoRIF ARCHS4 Predictions

Set type: genes associated with a disease
Resource: https://amp.pharm.mssm.edu/geneshot/

Genes (200):
ABCD1 ACP2 ACTN4 AGFG2 AGPAT3 AGT AKT1 AKT1S1 ALB ALDH4A1 AMBP AMDHD2 ANAPC2 ANXA11 AP3D1 APH1A APLP2 APOC1 APOC4-APOC2 APOH ARFGAP1 ARHGEF10L ASGR1 ASGR2 ASL
ATG9A ATRN ATXN2L ATXN7L3 BAG6 BCAR1 BCL9L BSG C2 C3 C4A CAPN1 CAPNS1 CDC42EP1 CENPB CERS2 CHMP4B CHPF CHPF2 CLCN7 CLPTM1 COL18A1 CORO1B CTDSP1 CTSA
CTSD CYP27A1 DNAJC5 DNM2 EPHX1 EPS8L2 ERF F11 F2 F7 FGA FGB FGFR4 FLII FTCD FURIN GAA GAK GANAB GIPC1 GJB1 GLTPD2 GLYCTK GNAI2 GNB2
GRINA GRN HDLBP HGD HNF4A HPN HS1BP3 IL13RA1 INF2 ISY1-RAB43 ITIH3 KHNYN KIAA2013 KLF16 LAMP1 LASP1 LGALS3BP LRP10 LRP5 LSR MAN1B1 MAN2B1 MAP3K11 MAT1A MGAT1
MGAT4B MINK1 MLXIPL MOGS MST1 MST1P2 MVP NACC1 NAGLU NDST1 NECTIN2 NELFB NFE2L1 NOMO1 NOMO2 NOP9 NUCB1 OAF OGFR P4HB PACSIN2 PAH PC PCK2 PCNX3
PCYT2 PGAP6 PHRF1 PLEKHM2 PLXNB2 PNPLA6 POR PPP6R1 PRKCSH PROC PRODH2 PSAP PTPN23 PXN RAB1B RAB35 RAB5C RBCK1 RPS6KA4 RRBP1 RUSF1 RXRA SCAF1 SDF4 SEC61A1
SELENOP SEMA4G SEPHS2 SEPTIN9 SERINC2 SERPINA1 SERPIND1 SERPINF2 SH3BP5L SLC12A4 SLC16A3 SLC26A1 SLC27A4 SLC38A10 SLC38A3 SLC39A14 SLC39A7 SLC4A2 SMG5 SQSTM1 STEAP3 STRN4 SURF4 TAOK2 TBC1D9B
TF TFE3 TGOLN2 TM4SF5 TM9SF4 TMBIM1 TMED9 TMEM127 TMEM214 TMEM259 TMEM37 TMEM63B TPCN1 TPD52L2 TRAF7 TST TTYH3 UPF1 USF2 VAV2 VTN WDR1 WDR81 ZDHHC5 ZNF865
